GO term: positive regulation of lipid storage
Species: Sus scrofa
Database: Gene Ontology annotations
Description: Any process that increases the rate, frequency or extent of lipid storage. Lipid storage is the accumulation and maintenance in cells or tissues of lipids, compounds soluble in organic solvents but insoluble or sparingly soluble in aqueous solvents. Lipid reserves can be accumulated during early developmental stages for mobilization and utilization at later stages of development.
Identifier: GO:0010884
Parent terms: is a regulation of lipid storage; is a positive regulation of cellular process; is a positive regulation of lipid localization
Regulates: positively regulates lipid storage
Child terms with annotated genes: positive regulation of cholesterol storage (5); positive regulation of triglyceride storage (3)
Aspect: biological process
Evidence codes: IEA electronic annotation; ISS sequence or structural similarity

Genes annotated directly (1):
- C3 (complement C3): involved in, IEA; ISS

Genes annotated directly: involved in, IEA (5):
APOB, PLA2G10, ACACB, HILPDA, IKBKE

Further genes annotated to more specific terms (7):
LPL, MSR1, PLIN2, PLIN3, PLIN5, SCARB1, SREBF2
